# polynucleotide 5'-phosphatase activity

Organism: Candida albicans SC5314
Source: Gene Ontology annotations
Aspect: molecular function
Evidence codes: IBA biological aspect of ancestor; IDA direct assay; IMP mutant phenotype

Catalysis of the reaction: a 5'-phosphopolynucleotide + H2O = a polynucleotide + phosphate.

Genes annotated directly (1):
- CET1 (polynucleotide 5'-phosphatase): enables, IDA PMID:9755857; IMP PMID:12477801; IBA

Further genes annotated to more specific terms (2):
CAALFM_C106800WA, CAALFM_CR05160CA

Identifier: GO:0004651
Parent terms: is a phosphatase activity
Child terms with annotated genes: mRNA 5'-diphosphatase activity (2)
